Organism: Caenorhabditis elegans
Source: WormBase phenotype annotations

Genes whose perturbation gives this phenotype (6):
- bed-3 (Zinc finger BED domain-containing protein 3): (RNAi) WBPaper00035599
- cdc-25.1 (M-phase inducer phosphatase cdc-25.1): (RNAi) WBPaper00005131
- cdc-25.2 (M-phase inducer phosphatase;M-phase inducer phosphatase cdc-25.2): (allele) WBPaper00049492
- let-363 (Target of rapamycin homolog): (RNAi) WBPaper00049105
- pop-1 (Protein pop-1): (RNAi) WBPaper00033137
- top-1 (DNA topoisomerase 1): (RNAi) WBPaper00040927

Further genes annotated to more specific terms (1):
nst-1

Phenotype: cell proliferation reduced
The processes governing the expansion of cell populations are altered compared to control animals, such that cell populations are decreased.
Identifier: WBPhenotype:0000173
Parent terms: is a cell proliferation variant
Child terms with annotated genes: blast cell proliferation reduced (1)
